Organism: Danio rerio
Source: ZFIN single-gene phenotypes, by affected structure or process
Aspect: zebrafish anatomy

Genes whose perturbation gives this phenotype (1):
- hoxc13a (homeobox C13a): (increased amount) hoxc13a<udc5/udc5> ZDB-PUB-240120-4

Phenotype: branched caudal fin ray
Caudal fin lepidotrichium that is distally branched.
Identifier: ZFA:0005533
Parent terms: is a caudal fin lepidotrichium
